Phenotype: Abnormal retinal vascular morphology
Species: Homo sapiens
Database: Human Phenotype Ontology gene annotations
Description: A structural abnormality of retinal vasculature.
Identifier: HP:0008046
Synonyms: Abnormality of retina blood vessels; Abnormality of the retinal vasculature
Parent terms: is a Abnormal retinal morphology; is a Abnormality of the vasculature of the eye
Child terms with annotated genes: Abnormal retinal arterial/arteriolar morphology (72); Lipemia retinalis (6); Hypertensive retinopathy (23); Avascular peripheral retina (9); Retinal telangiectasia (27); Developmental retinal vascular malformation (4); Attenuation of retinal blood vessels (159); Retinal venous occlusion (7); Retinal vascular tortuosity (59); Retinal vasculitis (2); Abnormal macular vasculature morphology (6); Retinal neovascularization (13)

Genes with this phenotype in their diseases (113):
- ABCA4 (ATP binding cassette subfamily A member 4): Retinitis pigmentosa (ORPHA:791, very frequent)
- AGBL5 (AGBL carboxypeptidase 5): Retinitis pigmentosa (ORPHA:791, very frequent)
- AHI1 (Abelson helper integration site 1): Retinitis pigmentosa (ORPHA:791, very frequent)
- AHR (aryl hydrocarbon receptor): Retinitis pigmentosa (ORPHA:791, very frequent)
- ARHGEF18 (Rho/Rac guanine nucleotide exchange factor 18): Retinitis pigmentosa (ORPHA:791, very frequent)
- ARL2BP (ARF like GTPase 2 binding protein): Retinitis pigmentosa (ORPHA:791, very frequent)
- ARL3 (ARF like GTPase 3): Retinitis pigmentosa (ORPHA:791, very frequent)
- ARL6 (ARF like GTPase 6): Retinitis pigmentosa (ORPHA:791, very frequent)
- BBS1 (Bardet-Biedl syndrome 1): Retinitis pigmentosa (ORPHA:791, very frequent)
- BBS2 (Bardet-Biedl syndrome 2): Retinitis pigmentosa (ORPHA:791, very frequent)
- BEST1 (bestrophin 1): Retinitis pigmentosa (ORPHA:791, very frequent)
- CA4 (carbonic anhydrase 4): Retinitis pigmentosa (ORPHA:791, very frequent)
- CC2D2A (coiled-coil and C2 domain containing 2A): Retinitis pigmentosa (ORPHA:791, very frequent)
- CDHR1 (cadherin related family member 1): Retinitis pigmentosa (ORPHA:791, very frequent)
- CERKL (CERK like autophagy regulator): Retinitis pigmentosa (ORPHA:791, very frequent)
- CFAP20 (cilia and flagella associated protein 20): Retinitis pigmentosa (ORPHA:791, very frequent)
- CFAP418 (cilia and flagella associated protein 418): Retinitis pigmentosa (ORPHA:791, very frequent)
- CLCNKB (chloride voltage-gated channel Kb): Bartter disease type 3 (OMIM:607364)
- CLRN1 (clarin 1): Retinitis pigmentosa (ORPHA:791, very frequent)
- CNGA1 (cyclic nucleotide gated channel subunit alpha 1): Retinitis pigmentosa (ORPHA:791, very frequent)
- CNGB1 (cyclic nucleotide gated channel subunit beta 1): Retinitis pigmentosa (ORPHA:791, very frequent)
- COQ8B (coenzyme Q8B): Retinitis pigmentosa (ORPHA:791, very frequent)
- CRB1 (crumbs cell polarity complex component 1): Retinitis pigmentosa (ORPHA:791, very frequent)
- CRX (cone-rod homeobox): Retinitis pigmentosa (ORPHA:791, very frequent)
- CYP27A1 (cytochrome P450 family 27 subfamily A member 1): Cerebrotendinous xanthomatosis (ORPHA:909, frequent)
- DHDDS (dehydrodolichyl diphosphate synthase subunit): Retinitis pigmentosa (ORPHA:791, very frequent)
- DHX38 (DEAH-box helicase 38): Retinitis pigmentosa (ORPHA:791, very frequent)
- DNMT3B (DNA methyltransferase 3 beta): Facioscapulohumeral dystrophy (ORPHA:269, frequent)
- DUX4 (double homeobox 4): Facioscapulohumeral dystrophy (ORPHA:269, frequent)
- DUX4L1 (double homeobox 4 like 1 (pseudogene)): Facioscapulohumeral dystrophy (ORPHA:269, frequent)
- ETHE1 (ETHE1 persulfide dioxygenase): ethylmalonic encephalopathy (OMIM:602473)
- EYS (EGF-like photoreceptor maintenance factor): Retinitis pigmentosa (ORPHA:791, very frequent)
- FAM161A (FAM161 centrosomal protein A): Retinitis pigmentosa (ORPHA:791, very frequent)
- FRG1 (FSHD region gene 1): Facioscapulohumeral dystrophy (ORPHA:269, frequent)
- FSCN2 (fascin actin-bundling protein 2, retinal): Retinitis pigmentosa (ORPHA:791, very frequent)
- FSD1L (fibronectin type III and SPRY domain containing 1 like): Retinitis pigmentosa (ORPHA:791, very frequent)
- FZD4 (frizzled class receptor 4): Retinopathy of prematurity (ORPHA:90050, very frequent)
- GNAQ (G protein subunit alpha q): Sturge-Weber syndrome (ORPHA:3205, occasional)
- GUCA1B (guanylate cyclase activator 1B): Retinitis pigmentosa (ORPHA:791, very frequent)
- HGSNAT (heparan-alpha-glucosaminide N-acetyltransferase): Retinitis pigmentosa (ORPHA:791, very frequent)
- HKDC1 (hexokinase domain containing 1): Retinitis pigmentosa (ORPHA:791, very frequent)
- HLA-A (major histocompatibility complex, class I, A): Birdshot chorioretinopathy (ORPHA:179, very frequent)
- IDH3A (isocitrate dehydrogenase (NAD(+)) 3 catalytic subunit alpha): Retinitis pigmentosa (ORPHA:791, very frequent)
- IDH3B (isocitrate dehydrogenase (NAD(+)) 3 non-catalytic subunit beta): Retinitis pigmentosa (ORPHA:791, very frequent)
- IFT140 (intraflagellar transport 140): Retinitis pigmentosa (ORPHA:791, very frequent)
- IFT172 (intraflagellar transport 172): Retinitis pigmentosa (ORPHA:791, very frequent)
- IFT43 (intraflagellar transport 43): Retinitis pigmentosa (ORPHA:791, very frequent)
- IFT88 (intraflagellar transport 88): Retinitis pigmentosa (ORPHA:791, very frequent)
- IMPDH1 (inosine monophosphate dehydrogenase 1): Retinitis pigmentosa (ORPHA:791, very frequent)
- IMPG1 (interphotoreceptor matrix proteoglycan 1): Retinitis pigmentosa (ORPHA:791, very frequent)
- IMPG2 (interphotoreceptor matrix proteoglycan 2): Retinitis pigmentosa (ORPHA:791, very frequent)
- KIAA1549 (KIAA1549): Retinitis pigmentosa (ORPHA:791, very frequent)
- KIZ (kizuna centrosomal protein): Retinitis pigmentosa (ORPHA:791, very frequent)
- KLHL7 (kelch like family member 7): Retinitis pigmentosa (ORPHA:791, very frequent)
- LRAT (lecithin retinol acyltransferase): Retinitis pigmentosa (ORPHA:791, very frequent)
- LRP5 (LDL receptor related protein 5): Retinopathy of prematurity (ORPHA:90050, very frequent)
- MAK (male germ cell associated kinase): Retinitis pigmentosa (ORPHA:791, very frequent)
- MERTK (MER proto-oncogene, tyrosine kinase): Retinitis pigmentosa (ORPHA:791, very frequent)
- MYD88 (MYD88 innate immune signal transduction adaptor): Waldenström macroglobulinemia (ORPHA:33226, occasional)
- NDP (norrin cystine knot growth factor NDP): Retinopathy of prematurity (ORPHA:90050, very frequent); Coats disease (ORPHA:190, very frequent); Norrie disease (ORPHA:649, very frequent)
- NEK2 (NIMA related kinase 2): Retinitis pigmentosa (ORPHA:791, very frequent)
- NOD2 (nucleotide binding oligomerization domain containing 2): Blau syndrome (ORPHA:90340, occasional)
- NR2E3 (nuclear receptor subfamily 2 group E member 3): Retinitis pigmentosa (ORPHA:791, very frequent)
- NRL (neural retina leucine zipper): Retinitis pigmentosa (ORPHA:791, very frequent)
- OFD1 (OFD1 centriole and centriolar satellite protein): Retinitis pigmentosa (ORPHA:791, very frequent)
- PCARE (photoreceptor cilium actin regulator): Retinitis pigmentosa (ORPHA:791, very frequent)
- PDE6A (phosphodiesterase 6A): Retinitis pigmentosa (ORPHA:791, very frequent)
- PDE6B (phosphodiesterase 6B): Retinitis pigmentosa (ORPHA:791, very frequent)
- PDE6G (phosphodiesterase 6G): Retinitis pigmentosa (ORPHA:791, very frequent)
- POMGNT1 (protein O-linked mannose N-acetylglucosaminyltransferase 1 (beta 1,2-)): Retinitis pigmentosa (ORPHA:791, very frequent)
- PRCD (photoreceptor disc component): Retinitis pigmentosa (ORPHA:791, very frequent)
- PROM1 (prominin 1): Retinitis pigmentosa (ORPHA:791, very frequent)
- PRPF3 (pre-mRNA processing factor 3): Retinitis pigmentosa (ORPHA:791, very frequent)
- PRPF31 (pre-mRNA processing factor 31): Retinitis pigmentosa (ORPHA:791, very frequent)
- PRPF4 (pre-mRNA splicing tri-snRNP complex factor PRPF4): Retinitis pigmentosa (ORPHA:791, very frequent)
- PRPF6 (pre-mRNA processing factor 6): Retinitis pigmentosa (ORPHA:791, very frequent)
- PRPF8 (pre-mRNA processing factor 8): Retinitis pigmentosa (ORPHA:791, very frequent)
- PRPH2 (peripherin 2): Retinitis pigmentosa (ORPHA:791, very frequent)
- RBP3 (retinol binding protein 3): Retinitis pigmentosa (ORPHA:791, very frequent)
- RDH12 (retinol dehydrogenase 12): Retinitis pigmentosa (ORPHA:791, very frequent)
- REEP6 (receptor accessory protein 6): Retinitis pigmentosa (ORPHA:791, very frequent)
- RGR (retinal G protein coupled receptor): Retinitis pigmentosa (ORPHA:791, very frequent)
- RHO (rhodopsin): Retinitis pigmentosa (ORPHA:791, very frequent)
- RLBP1 (retinaldehyde binding protein 1): Retinitis pigmentosa (ORPHA:791, very frequent)
- RNU4-2 (RNA, U4 small nuclear 2): Retinitis pigmentosa (ORPHA:791, very frequent)
- RNU6-1 (RNA, U6 small nuclear 1): Retinitis pigmentosa (ORPHA:791, very frequent)
- RNU6-2 (RNA, U6 small nuclear 2): Retinitis pigmentosa (ORPHA:791, very frequent)
- RNU6-8 (RNA, U6 small nuclear 8): Retinitis pigmentosa (ORPHA:791, very frequent)
- RNU6-9 (RNA, U6 small nuclear 9): Retinitis pigmentosa (ORPHA:791, very frequent)
- ROM1 (retinal outer segment membrane protein 1): Retinitis pigmentosa (ORPHA:791, very frequent)
- RP1 (RP1 axonemal microtubule associated): Retinitis pigmentosa (ORPHA:791, very frequent)
- RP1L1 (RP1 like 1): Retinitis pigmentosa (ORPHA:791, very frequent)
- RP2 (RP2 activator of ARL3 GTPase): Retinitis pigmentosa (ORPHA:791, very frequent)
- RP9 (RP9 pre-mRNA splicing factor): Retinitis pigmentosa (ORPHA:791, very frequent)
- RPE65 (retinoid isomerohydrolase RPE65): Retinitis pigmentosa (ORPHA:791, very frequent)
- RPGR (retinitis pigmentosa GTPase regulator): Retinitis pigmentosa (ORPHA:791, very frequent)
- SAG (S-antigen visual arrestin): Retinitis pigmentosa (ORPHA:791, very frequent)
- SAXO6 (stabilizer of axonemal microtubules 6): Retinitis pigmentosa (ORPHA:791, very frequent)
- SCAPER (S-phase cyclin A associated protein in the ER): Retinitis pigmentosa (ORPHA:791, very frequent)
- SEMA4A (semaphorin 4A): Retinitis pigmentosa (ORPHA:791, very frequent)
- SLC7A14 (solute carrier family 7 member 14): Retinitis pigmentosa (ORPHA:791, very frequent)
- SMCHD1 (structural maintenance of chromosomes flexible hinge domain containing 1): Facioscapulohumeral dystrophy (ORPHA:269, frequent)
- SNRNP200 (small nuclear ribonucleoprotein U5 subunit 200): Retinitis pigmentosa (ORPHA:791, very frequent)
- SPATA7 (spermatogenesis associated 7): Retinitis pigmentosa (ORPHA:791, very frequent)
- TMEM216 (transmembrane protein 216): Retinitis pigmentosa (ORPHA:791, very frequent)
- TOPORS (TOP1 binding arginine/serine rich protein, E3 ubiquitin ligase): Retinitis pigmentosa (ORPHA:791, very frequent)
- TREX1 (three prime repair exonuclease 1): Retinal vasculopathy with cerebral leukoencephalopathy and systemic manifestations (ORPHA:247691, very frequent)
- TTC8 (tetratricopeptide repeat domain 8): Retinitis pigmentosa (ORPHA:791, very frequent)
- TUB (TUB bipartite transcription factor): Retinitis pigmentosa (ORPHA:791, very frequent)
- TULP1 (TUB like protein 1): Retinitis pigmentosa (ORPHA:791, very frequent)
- USH2A (usherin): Retinitis pigmentosa (ORPHA:791, very frequent)
- ZNF408 (zinc finger protein 408): Retinitis pigmentosa (ORPHA:791, very frequent)
- ZNF513 (zinc finger protein 513): Retinitis pigmentosa (ORPHA:791, very frequent)

Further genes annotated to more specific terms (191):
ABCC6, ACVRL1, ADA2, ADAM9, AIPL1, ALMS1, ANTXR1, APOC2, APOE, ARV1, ARVCF, ASAH1, ATF6, BAZ1B, BBS5, BBS9, BUD23, CABP4, CACNA1F, CACNA2D4, CAPN5, CCDC28B, CCM2, CCND1, CENPF,
CFAP410, CHM, CLCC1, CLIP2, CLN3, CNGA3, CNGB3, CNNM4, COL18A1, COL4A1, COL4A3, COL4A4, COL4A5, COMT, CTC1, CTNNB1, CTSA, CYP1B1, DARS1, DGCR2, DGCR6, DGCR8, DLK1, DLST, DNAJC30,
DNMT3A, DOT1L, DRAM2, EFEMP1, EIF4H, ELN, EMILIN1, ENG, ENPP1, EPAS1, ERCC4, ESAM, ESS2, F12, FDXR, FGF12, FH, FKBP6, FLVCR1, G6PC1, GALC, GDF2, GGCX, GLB1, GM2A,
GNAT2, GP1BB, GPIHBP1, GTF2I, GTF2IRD1, GTF2IRD2, GUCA1A, GUCY2D, HARS1, HBB, HEXA, HEXB, HIRA, HK1, HSD11B2, IDH3G, IGFBP7, IKBKG, IVNS1ABP, JMJD1C, KCNJ13, KIF1B, KRIT1, LAMB1, LAMB2,
LCA5, LCK, LIMK1, LOXL1, LPL, LRP6, LRRC32, MAX, MDH2, MEG3, METTL27, MFSD8, MKS1, MLXIPL, MT-ATP6, MT-CO1, MT-CO3, MT-CYB, MT-ND1, MT-ND2, MT-ND4, MT-ND4L, MT-ND5, MT-ND6, MVK,
MYOC, NCF1, NDUFS2, NEK1, NEU1, NF1, NMNAT1, NUS1, OPN1LW, OPN1MW, OTX2, PAX6, PCNA, PDCD10, PDE6C, PDE6H, PIK3CA, PITPNM3, POC1B, PSAP, RAB28, RAX2, RDH11, RDH5, RET,
RFC2, RIMS1, RPGRIP1, RREB1, RTL1, RTTN, SDHA, SDHAF2, SDHB, SDHC, SDHD, SEC24C, SELENOI, SERPINC1, SETD2, SLC25A11, SLC37A4, SLC6A6, SMAD4, SMPD1, SSBP1, STN1, STX1A, TBC1D32, TBL2,
TBX1, TLCD3B, TMEM127, TMEM270, TRNT1, TSPAN12, TTLL5, UBAP1L, UFD1, UNC119, USP45, VHL, VPS37D, WDR19, WT1, YME1L1
